SCAP (Homo sapiens): relations recorded in curated interaction databases

SCAP interacts with AAAS (BioGRID) [PMID 33961781]; ABCD4 (BioGRID) [PMID 33961781]; ATP1B4 (BioGRID) [PMID 26186194, 33961781]; ATP2A3 (BioGRID) [PMID 33961781]; B4GAT1 (IntAct/BioGRID) [PMID 28514442, 33961781]; BRI3BP (BioGRID) [PMID 33961781]; BTN2A2 (BioGRID) [PMID 33961781]; BTNL8 (BioGRID) [PMID 26186194]; C1orf43 (BioGRID) [PMID 33961781]; C2CD2L (BioGRID) [PMID 33961781]; C3orf52 (BioGRID) [PMID 33961781]; CANX (BioGRID) [PMID 33961781]; CDKAL1 (BioGRID) [PMID 33961781]; CGRRF1 (BioGRID) [PMID 33961781]; CHRNB2 (BioGRID) [PMID 33961781]; CISD2 (BioGRID) [PMID 33961781]; CLCN3 (BioGRID) [PMID 33961781]; CMTM5 (BioGRID) [PMID 33961781]; CYP2S1 (BioGRID) [PMID 33961781]; CYP51A1 (BioGRID) [PMID 33961781]; DDX28 (BioGRID) [PMID 33961781]; DGKE (BioGRID) [PMID 33961781]; DHRS7 (BioGRID) [PMID 33961781]; DNAJC30 (BioGRID) [PMID 33961781]; ERLIN2 (BioGRID) [PMID 22690709, 24217618].
SCAP interacts with FAM131B (BioGRID) [PMID 33961781]; FBXO2 (BioGRID) [PMID 33961781]; FZD2 (BioGRID) [PMID 33961781]; GALNTL5 (BioGRID) [PMID 33961781]; GDF15 (BioGRID) [PMID 33961781]; GHDC (BioGRID) [PMID 33961781]; GLRA2 (BioGRID) [PMID 26186194]; GOLGA1 (BioGRID) [PMID 32322062]; GOLM1 (BioGRID) [PMID 29097707]; GP9 (BioGRID) [PMID 33961781]; GPR21 (BioGRID) [PMID 33961781]; GPR50 (BioGRID) [PMID 33961781]; GPRC5D (BioGRID) [PMID 33961781]; HLA-C (BioGRID) [PMID 26186194]; HMGCR (BioGRID) [PMID 33961781]; HSPA2 (BioGRID) [PMID 33961781]; HTR3A (BioGRID) [PMID 33961781]; INHBE (BioGRID) [PMID 33961781]; INSIG1 (BIND/BioGRID/HPRD) [PMID 12242332, 12842885, 17043353, 18835813, 23564452, 26555173 and 5 more]; INSIG2 (BIND/BioGRID/HPRD) [PMID 12242332, 12482938, 16549805, 32322062, 34192549]; IPPK (IntAct/BioGRID) [PMID 28514442, 33961781]; LMAN1 (BioGRID) [PMID 33961781]; LMBR1L (BioGRID) [PMID 31073040]; LPAR1 (IntAct/BioGRID) [PMID 26186194, 28514442, 33961781]; LPAR2 (BioGRID) [PMID 33961781].
SCAP interacts with LRP10 (BioGRID) [PMID 33961781]; LSR (BioGRID) [PMID 33961781]; MCOLN3 (IntAct/BioGRID) [PMID 26186194, 28514442, 33961781]; MOV10 (BioGRID) [PMID 22658674]; MYCT1 (BioGRID) [PMID 33961781]; NAALADL2 (BioGRID) [PMID 26186194]; NDC1 (BioGRID) [PMID 33961781]; NOMO1 (BioGRID) [PMID 33961781]; NUDC (IntAct) [PMID 25036637]; NXF1 (BioGRID) [PMID 22658674]; OSBP (BioGRID) [PMID 33156328]; OTULINL (BioGRID) [PMID 31056421]; PCDHB3 (BioGRID) [PMID 33961781]; PCNX3 (BioGRID) [PMID 33961781]; PDE3B (BioGRID) [PMID 33961781]; PDZD8 (BioGRID) [PMID 33961781]; PGRMC1 (BIND/HPRD) [PMID 15782218]; PIGA (BioGRID) [PMID 33961781]; PLEKHA4 (BioGRID) [PMID 31091453]; POM121 (BioGRID) [PMID 33961781]; POM121C (BioGRID) [PMID 33961781]; PREB (BioGRID) [PMID 33961781]; RAB7A (BioGRID) [PMID 34432599]; RETSAT (BioGRID) [PMID 33961781]; RNF139 (BioGRID) [PMID 19706601].
SCAP interacts with RNF5 (BioGRID) [PMID 32054686]; RPTOR (BioGRID) [PMID 26344197]; RYBP (IntAct) [PMID 34316702]; SACM1L (BioGRID) [PMID 33156328]; SARAF (BioGRID) [PMID 33961781]; SEC24B (BioGRID) [PMID 19706601]; SGCE (BioGRID) [PMID 33961781]; SLC27A3 (BioGRID) [PMID 33961781]; SMPD2 (BioGRID) [PMID 33961781]; SPRING1 (BioGRID) [PMID 32694731]; SPTLC2 (BioGRID) [PMID 33961781]; SQSTM1 (BioGRID) [PMID 32432943]; SREBF1 (BioGRID) [PMID 9242699, 29097707, 33156328, 33961781]; SREBF2 (BioGRID/HPRD) [PMID 9242699, 10896675, 12242332, 33156328, 33961781]; ST7 (BioGRID) [PMID 33961781]; ST7L (BioGRID) [PMID 33961781]; TAP2 (BioGRID) [PMID 33961781]; TBL2 (BioGRID) [PMID 33961781]; TGOLN2 (BioGRID) [PMID 35696571]; THEM6 (BioGRID) [PMID 33961781]; TMEM201 (BioGRID) [PMID 33961781]; TMEM39A (BioGRID) [PMID 33961781]; TMEM59 (BioGRID) [PMID 33961781]; TMPPE (BioGRID) [PMID 33961781]; TNFSF18 (BioGRID) [PMID 33961781].
SCAP interacts with TOP3B (BioGRID) [PMID 35748872]; TRIM67 (BioGRID) [PMID 36215168]; TRIM9 (BioGRID) [PMID 32111832]; TSPAN15 (BioGRID) [PMID 33961781]; TSPAN16 (BioGRID) [PMID 33961781]; TTYH1 (BioGRID) [PMID 33961781]; TYW1 (BioGRID) [PMID 33961781]; UPK3BL1 (BioGRID) [PMID 33961781]; VAPA (BioGRID) [PMID 33156328]; VCAM1 (IntAct) [PMID 22623428]; VRK2 (BioGRID) [PMID 33961781]; VSIG4 (BioGRID) [PMID 33961781]; YIF1A (BioGRID) [PMID 33961781]; ZBTB16 (BioGRID) [PMID 35641094]; ZDHHC11 (BioGRID) [PMID 33961781]; ZDHHC12 (BioGRID) [PMID 33961781]; ZDHHC13 (BioGRID) [PMID 33961781]; ZDHHC17 (BioGRID) [PMID 33961781]; ZDHHC3 (BioGRID) [PMID 33961781]; ZNRF4 (IntAct/BioGRID) [PMID 28514442, 33961781].
SCAP is in a complex with INSIG1 (CORUM) [PMID 26311497]; PAQR3 (CORUM) [PMID 26311497]; PGRMC1 (CORUM) [PMID 15782218]; SEC23A (CORUM) [PMID 21836065]; SEC24B (CORUM) [PMID 21836065]; SREBF1 (CORUM) [PMID 21836065]; SREBF2 (CORUM) [PMID 26311497].